# Holliday junction resolvase complex

Organism: Dictyostelium discoideum
Source: Gene Ontology annotations
Aspect: cellular component
Evidence codes: IBA biological aspect of ancestor; IEA electronic annotation

An endodeoxyribonuclease complex that resolves the 4-way DNA intermediates of a Holliday junction into two separate duplex DNA molecules. Can be branch-migration associated.

Genes annotated directly (5):
- DDB_G0284139 (hypothetical protein): part of, IEA; IBA
- DDB_G0284175 (hypothetical protein): part of, IBA; IEA
- DDB_G0284227 (hypothetical protein): part of, IBA; IEA
- DDB_G0284387 (hypothetical protein): part of, IBA; IEA
- mus81 (crossover junction endonuclease): part of, IBA

Identifier: GO:0048476
Synonyms: resolvasome
Parent terms: is a endodeoxyribonuclease complex
